Phenotype: centriole biogenesis variant
Species: Caenorhabditis elegans
Database: WormBase phenotype annotations
Description: Any variation in the formation or disassembly of the cylindrical structures that are composed of groupings of microtubules found close to the nucleus (centrioles) compared to control. Centrioles are arranged perpendicularly and are surrounded by an amorphous mass of dense material (the pericentriolar material). The centrioles and the pericentriolar material constitute the compound structure known as the centrosome.
Identifier: WBPhenotype:0001876
Parent terms: is a centrosome biogenesis variant

Genes whose perturbation gives this phenotype (11):
- let-92 (Serine/threonine-protein phosphatase 2A catalytic subunit): (RNAi) WBPaper00038325
- sur-6 (Serine/threonine-protein phosphatase 2A regulatory subunit sur-6): (RNAi) WBPaper00038325
- sas-5 (Spindle assembly abnormal protein 5): (RNAi) WBPaper00024227; (RNAi) WBPaper00046872
- tba-2 (Tubulin alpha-2 chain): (RNAi) WBPaper00028493
- sas-7 (Spindle assembly abnormal protein 7): (allele) WBPaper00050643
- sas-4 (Spindle assembly abnormal protein 4): (RNAi) WBPaper00031837; (RNAi) WBPaper00005739
- paa-1 (putative serine/threonine-protein phosphatase PP2A regulatory subunit): (RNAi) WBPaper00038325
- rpt-4 (putative 26S proteasome regulatory subunit 10B): (RNAi) WBPaper00038325
- zyg-1 (putative serine/threonine-protein kinase zyg-1): (allele) WBPaper00035594
- spd-2 (Spindle-defective protein 2): (RNAi) WBPaper00013494
- nex-2 (Annexin): (allele) WBPaper00050643
